# absent frontal sinuses

Organism: Homo sapiens
Source: Harmonizome dataset HPO Gene-Disease Associations
Set type: phenotype
Association: gene-phenotype associations by mapping disease genes to disease phenotypes
Measurement: association by data aggregation

Aplasia of frontal sinus. (Human Phenotype Ontology, HP_0002688)

Genes (8):
ATRX, DNAI1, FLNA, RUNX2, COL11A1, CTSK, TRIM37, NOTCH2

Link: http://compbio.charite.de/hpoweb/showterm?id=HP:0002688
